Organism: Homo sapiens
Source: TFLink, small-scale evidence

Targets (31):
- CYP17A1 (cytochrome P450 family 17 subfamily A member 1): inferred by curator [TRRUST]; PMID 17664281, 17786540, 21467194, 23530236, 29087512
- HSD3B2 (hydroxy-delta-5-steroid dehydrogenase, 3 beta- and steroid delta-isomerase 2): inferred by curator [IntAct_via_DoRothEA, TRRD_via_DoRothEA, TRRUST]; PMID 24234451, 11752324, 23874725, 19022561, 24635384, 29087512
- PNRC1 (proline rich nuclear receptor coactivator 1): inferred by curator [TRRUST]; PMID 29087512, 10894149
- TCERG1 (transcription elongation regulator 1): inferred by curator [TRRUST]; PMID 11604498, 29087512
- SULT2A1 (sulfotransferase family 2A member 1): inferred by curator [TRRUST]; PMID 15878968, 29087512, 15388788
- CITED2 (Cbp/p300 interacting transactivator with ED-rich tail 2): inferred by curator [TRRUST]; PMID 29087512, 18984668
- AMH (anti-Mullerian hormone): inferred by curator [TFactS_via_DoRothea, TRRUST]; PMID 10677509, 22761861, 10446911, 21220346, 29087512, 9774680 and 1 more
- NR0B1 (nuclear receptor subfamily 0 group B member 1): inferred by curator [TRRD_via_DoRothEA, TRRUST]; PMID 11752324, 9232190, 11990799, 11923472, 29087512, 7677767
- INSL3 (insulin like 3): inferred by curator [TRRUST]; PMID 29087512, 23530236
- CYP2B6 (cytochrome P450 family 2 subfamily B member 6): inferred by curator [TRRUST]; PMID 29087512, 7789992
- POU5F1 (POU class 5 homeobox 1): inferred by curator [TFactS_via_DoRothea, TRRUST]; PMID 22761861, 29087512, 17226773
- MC2R (melanocortin 2 receptor): electrophoretic mobility shift assay, inferred by curator [HTRI, TRRD_via_DoRothEA, TRRUST]; PMID 12530626, 11752324, 20650879, 29087512, 22900683, 10811295
- FSHR (follicle stimulating hormone receptor): inferred by curator [TRRUST]; PMID 29087512, 11328853
- CYP11B2 (cytochrome P450 family 11 subfamily B member 2): inferred by curator [TRRUST]; PMID 29087512, 21169726
- U2AF2 (U2 small nuclear RNA auxiliary factor 2): inferred by curator [TRRUST]; PMID 10606272, 16376933, 29087512
- GUCY2C (guanylate cyclase 2C): inferred by curator [TRRUST]; PMID 22427816, 10919277, 16439455, 19022561, 15129808, 19001523 and 3 more
- STAR (steroidogenic acute regulatory protein): inferred by curator [IntAct_via_DoRothEA, TRRUST]; PMID 22427816, 10919277, 16439455, 24234451, 19022561, 15129808 and 5 more
- SOX9 (SRY-box transcription factor 9): inferred by curator [TRRUST]; PMID 29087512, 21412441
- STARD7 (StAR related lipid transfer domain containing 7): inferred by curator [TRRUST]; PMID 29087512, 21622533
- HSD3B1 (hydroxy-delta-5-steroid dehydrogenase, 3 beta- and steroid delta-isomerase 1): inferred by curator [TRRUST]; PMID 29087512, 23530236
- CYP11B1 (cytochrome P450 family 11 subfamily B member 1): inferred by curator [TRRUST]; PMID 11014212, 29087512
- CCN3 (cellular communication network factor 3): inferred by curator [TRRUST]; PMID 29087512, 17566092
- PLXNA1 (plexin A1): inferred by curator [TRRUST]; PMID 29087512, 17566092
- AMHR2 (anti-Mullerian hormone receptor type 2): inferred by curator [TFactS_via_DoRothea]; PMID 22761861, 12724325
- PBX1 (PBX homeobox 1): inferred by curator [TRRUST]; PMID 29087512, 18984668
- SF3B1 (splicing factor 3b subunit 1): inferred by curator [TRRUST]; PMID 16376933, 29087512
- CYP19A1 (cytochrome P450 family 19 subfamily A member 1): electrophoretic mobility shift assay, inferred by curator [HTRI, TRRD_via_DoRothEA, TRRUST]; PMID 22427816, 11752324, 7768959, 12213901, 21087664, 29087512 and 1 more
- SRY (sex determining region Y): inferred by curator [TRRD_via_DoRothEA, TRRUST]; PMID 11207191, 29087512, 11752324
- LHB (luteinizing hormone subunit beta): inferred by curator [TFactS_via_DoRothea, TRRUST]; PMID 11518799, 10319325, 22761861, 19106114, 29087512
- CYP11A1 (cytochrome P450 family 11 subfamily A member 1): inferred by curator [IntAct_via_DoRothEA, TFactS_via_DoRothea, TRRUST]; PMID 11057754, 24234451, 19477906, 22761861, 24635384, 23530236 and 2 more
- INHA (inhibin subunit alpha): inferred by curator [TFactS_via_DoRothea]; PMID 22761861, 12732619, 12861022

Transcription factor: NR5A1 (nuclear receptor subfamily 5 group A member 1)
